GO term: 5-aminolevulinic acid import across plasma membrane
Species: Sus scrofa
Database: Gene Ontology annotations
Description: The directed movement of 5-aminolevulinic acid from outside of a cell, across the plasma membrane and into the cytosol.
Identifier: GO:0140484
Parent terms: is a monocarboxylic acid transport; is a nitrogen compound transport; is a amino acid import across plasma membrane; is a carboxylic acid transmembrane transport
Aspect: biological process
Evidence codes: IEA electronic annotation

Genes annotated directly (1):
- TSPO2 (translocator protein 2): involved in, IEA
